# response to endoplasmic reticulum stress

Organism: Nakaseomyces glabratus CBS 138
Source: Gene Ontology annotations
Aspect: biological process
Evidence codes: IMP mutant phenotype

Any process that results in a change in state or activity of a cell (in terms of movement, secretion, enzyme production, gene expression, etc.) as a result of a stress acting at the endoplasmic reticulum. ER stress usually results from the accumulation of unfolded or misfolded proteins in the ER lumen.

Genes annotated directly (5):
- IRE1 (bifunctional endoribonuclease/protein kinase IRE1): acts upstream of or within, IMP PMID:23382685
- SLT2 (mitogen-activated serine/threonine-protein kinase SLT2): acts upstream of or within, IMP PMID:23382685
- CNB1 (calcineurin regulatory subunit B): acts upstream of or within, IMP PMID:23382685
- CRZ1 (DNA-binding transcription factor CRZ1): acts upstream of or within, IMP PMID:23382685
- KRE5 (Kre5p): acts upstream of or within, IMP PMID:27548283

Further genes annotated to more specific terms (4):
CAGL0C02563g KAR2 CAGL0M00528g CAGL0J09108g

Identifier: GO:0034976
Synonyms: cellular response to endoplasmic reticulum stress; ER stress response; response to ER stress
Parent terms: is a cellular response to stress
Child terms with annotated genes: endoplasmic reticulum unfolded protein response (3); ERAD pathway (2)
